positive regulation of monocyte aggregation
Mus musculus, Gene Ontology annotations

Any process that activates or increases the frequency, rate or extent of monocyte aggregation.

Identifier: GO:1900625
Synonyms: activation of mononuclear phagocyte aggregation; positive regulation of mononuclear phagocyte aggregation; up regulation of monocyte aggregation; up regulation of mononuclear phagocyte aggregation; up-regulation of monocyte aggregation; up-regulation of mononuclear phagocyte aggregation
Parent terms: is a regulation of monocyte aggregation; is a positive regulation of leukocyte cell-cell adhesion
Regulates: positively regulates monocyte aggregation
Aspect: biological process
Evidence codes: IEA electronic annotation; IMP mutant phenotype; ISO sequence orthology

Genes annotated directly (3):
- Has2 (hyaluronan synthase 2): involved in, IEA; ISO
- Nr4a3 (nuclear receptor subfamily 4, group A, member 3): involved in, IMP PMID:20558821; IEA; ISO
- Cd44 (CD44 antigen): involved in, ISO
